# regulation of megakaryocyte differentiation

Organism: Sus scrofa
Source: Gene Ontology annotations
Aspect: biological process
Evidence codes: IEA electronic annotation; ISS sequence or structural similarity

Any process that modulates the frequency, rate or extent of megakaryocyte differentiation.

Genes annotated directly (2):
- CNOT4 (CCR4-NOT transcription complex subunit 4): involved in, IEA
- MEF2C (myocyte enhancer factor 2C): involved in, ISS

Further genes annotated to more specific terms (11):
RCOR1, RAB7B, PITHD1, LOC100520680, KDM1A, ZNF16, MTURN, HMGB2, THPO, TESC, SCIN

Identifier: GO:0045652
Parent terms: is a regulation of myeloid cell differentiation
Regulates: regulates megakaryocyte differentiation
Child terms with annotated genes: negative regulation of megakaryocyte differentiation (1); positive regulation of megakaryocyte differentiation (10)
